PD233759
Homo sapiens, Probes & Drugs

Targets (5):
- PTPN2 (protein tyrosine phosphatase non-receptor type 2): biochemical pActivity 5.16
- PTPRF (protein tyrosine phosphatase receptor type F): biochemical pActivity 4.31
- PTPA (protein phosphatase 2 phosphatase activator): biochemical pActivity 4.3
- PTPRC (protein tyrosine phosphatase receptor type C): biochemical pActivity 5.01
- PTPN1 (protein tyrosine phosphatase non-receptor type 1): biochemical pActivity 5.5
